Organism: Nakaseomyces glabratus CBS 138
Source: Gene Ontology annotations
Aspect: molecular function
Evidence codes: IEA electronic annotation

Genes annotated directly (1):
- CAGL0K07117g: enables, IEA

GO term: mRNA 3'-UTR AU-rich region binding
Binding to a region containing frequent adenine and uridine bases within the 3' untranslated region of a mRNA molecule or in pre-mRNA intron. The ARE-binding element consensus is UUAUUUAUU. ARE-binding proteins control the stability and/or translation of mRNAs.
Identifier: GO:0035925
Synonyms: adenylate/uridylate-rich element binding; mRNA 3'-UTR adenylate/uridylate-rich element binding
Parent terms: is a mRNA 3'-UTR binding
